Organism: Candida albicans SC5314
Source: Gene Ontology annotations
Aspect: molecular function
Evidence codes: IDA direct assay

Genes annotated directly (1):
- SFL1 (Sfl1p): enables, IDA PMID:23966855

GO term: RNA polymerase II-specific DNA-binding transcription factor binding
Binding to a sequence-specific DNA binding RNA polymerase II transcription factor, any of the factors that interact selectively and non-covalently with a specific DNA sequence in order to modulate transcription.
Identifier: GO:0061629
Synonyms: RNA polymerase II sequence-specific DNA binding transcription factor binding; RNA polymerase II sequence-specific DNA-binding transcription factor binding
Parent terms: is a DNA-binding transcription factor binding
